Organism: Macaca mulatta
Source: Gene Ontology annotations
Aspect: molecular function
Evidence codes: IBA biological aspect of ancestor; IEA electronic annotation

Genes annotated directly (5):
- H9H2Q7: enables, IBA; IEA
- LPAR1: enables, IBA; IEA
- LPAR2: enables, IEA
- LPAR3: enables, IEA
- LPAR4: enables, IBA; IEA

GO term: lysophosphatidic acid receptor activity
Combining with the phospholipid derivative lysophosphatidic acid, and transmitting the signal across the membrane by activating an associated G-protein.
Identifier: GO:0070915
Synonyms: LPA receptor activity
Parent terms: is a bioactive lipid receptor activity
